Organism: Homo sapiens
Source: Alliance of Genome Resources disease annotations
Evidence codes: IAGP association of genotype and phenotype

Associated genes (1):
- ODAD1 (outer dynein arm docking complex subunit 1): implicated, IAGP

Disease: primary ciliary dyskinesia 20
A primary ciliary dyskinesia that is characterized by autosomal recessive inheritance with outer dynein arm defect, infantile onset of chronic sinopulmonary infections, and variable occurence of laterality defects and has material basis in homozygous or compound heterozygous mutation in the CCDC114 gene on chromosome 19q13.
Identifier: DOID:0110625
Synonyms: CILD20; CILIARY DYSKINESIA, PRIMARY, 20, WITH OR WITHOUT SITUS INVERSUS; ODAD1-RELATED CONDITION
Parent terms: is a primary ciliary dyskinesia
